Set: Impaired Natural Killer Cell Mediated Cytotoxicity MP:0005070
Species: Mus musculus
Database: Enrichr library MGI Mammalian Phenotype Level 4 2024
Set type: genes associated with a phenotype
Resource: http://www.informatics.jax.org/

Genes (57):
- Plcg2 (phospholipase C, gamma 2)
- Stat5b (signal transducer and activator of transcription 5B)
- Dtnbp1 (dystrobrevin binding protein 1)
- Il21r (interleukin 21 receptor)
- Inpp5d (inositol polyphosphate-5-phosphatase D)
- HLA-G
- Itgal (integrin alpha L)
- Cd226 (CD226 antigen)
- Nfil3 (nuclear factor, interleukin 3, regulated)
- Prkdc (protein kinase, DNA activated, catalytic polypeptide)
- Elf4 (E74 like ETS transcription factor 4)
- Tyrobp (TYRO protein tyrosine kinase binding protein)
- Rab27a (RAB27A, member RAS oncogene family)
- Il15ra (interleukin 15 receptor, alpha chain)
- Lmbr1l (limb region 1 like)
- Map3k8 (mitogen-activated protein kinase kinase kinase 8)
- Il15 (interleukin 15)
- Sh2d1a (SH2 domain containing 1A)
- Prf1 (perforin 1 (pore forming protein))
- Fcer1g (Fc receptor, IgE, high affinity I, gamma polypeptide)
- Il18 (interleukin 18)
- Itgb2 (integrin beta 2)
- Rac2 (Rac family small GTPase 2)
- Rnf19b (ring finger protein 19B)
- Il2rg (interleukin 2 receptor, gamma chain)
- Cd244a (CD244 molecule A)
- Rag1 (recombination activating 1)
- Cd44 (CD44 antigen)
- Vav1 (vav guanine nucleotide exchange factor 1)
- Ifnar2 (interferon (alpha and beta) receptor 2)
- Cebpg (CCAAT/enhancer binding protein gamma)
- Lyst (lysosomal trafficking regulator)
- Irf1 (interferon regulatory factor 1)
- Snrnp40 (small nuclear ribonucleoprotein 40 (U5))
- Tbx21 (T-box 21)
- Lrba (LPS-responsive beige-like anchor)
- Tlr9 (toll-like receptor 9)
- Gzmb (granzyme B)
- Stx11 (syntaxin 11)
- Tnfsf10 (tumor necrosis factor (ligand) superfamily, member 10)
- Foxq1 (forkhead box Q1)
- Il12a (interleukin 12a)
- Hcst (hematopoietic cell signal transducer)
- Ifnar1 (interferon (alpha and beta) receptor 1)
- Kctd9 (potassium channel tetramerisation domain containing 9)
- Stat5a (signal transducer and activator of transcription 5A)
- Ets1 (Ets proto-oncogene 1, transcription factor)
- Il2 (interleukin 2)
- Stat1 (signal transducer and activator of transcription 1)
- Ifng (interferon gamma)
- Lcp2 (lymphocyte cytosolic protein 2)
- Il12b (interleukin 12b)
- Fcgr2b (Fc receptor, IgG, low affinity IIb)
- Il18r1 (interleukin 18 receptor 1)
- Ltbr (lymphotoxin B receptor)
- Prdx1 (peroxiredoxin 1)
- Ticam1 (TIR domain containing adaptor molecule 1)
